Organism: Danio rerio
Source: Gene Ontology annotations
Aspect: biological process
Evidence codes: IBA biological aspect of ancestor

Genes annotated directly (3):
- ptprnb (protein tyrosine phosphatase receptor type Nb): involved in, IBA
- ptprn2 (protein tyrosine phosphatase receptor type N2): involved in, IBA
- ptprna (protein tyrosine phosphatase receptor type Na): involved in, IBA

GO term: insulin secretion involved in cellular response to glucose stimulus
The regulated release of proinsulin from secretory granules (B granules) in the B cells of the pancreas; accompanied by cleavage of proinsulin to form mature insulin, in response to a glucose stimulus.
Identifier: GO:0035773
Synonyms: insulin secretion involved in cellular response to glucose
Parent terms: is a insulin secretion; is a establishment of localization in cell; part of cellular response to glucose stimulus
